CEREBRAL AMYLOID ANGIOPATHY IN ALZHEIMERS DISEASE
Homo sapiens, Enrichr library GWAS Catalog 2025

Set type: genes mapped to variants associated with a trait
Resource: https://www.ebi.ac.uk/gwas

Genes (10):
APOC1, CPA6, KSR2, NEDD1, NGRN, PLOD3, PPP1R14C, RELB, SPTLC3, TTYH3
